# KEGG_P53_SIGNALING_PATHWAY

Organism: Homo sapiens
Source: MSigDB 2026.2.Hs, KEGG legacy pathways

p53 signaling pathway. p53 activation is induced by a number of stress signals, including DNA damage, oxidative stress and activated oncogenes. The p53 protein is employed as a transcriptional activator of p53-regulated genes. This results in three major outputs; cell cycle arrest, cellular senescence or apoptosis. Other p53-regulated gene functions communicate with adjacent cells, repair the damaged DNA or set up positive and negative feedback loops that enhance or attenuate the functions of the p53 protein and integrate these stress responses with other signal transduction pathways.

Members (68):
BBC3, STEAP3, TP53AIP1, MDM2, CCND1, SESN1, PMAIP1, CDK1, APAF1, TNFRSF10B, CCNG2, SESN3, IGFBP3, CASP9, SIAH1, CCNB3, SFN, RPRM, ADGRB1, SERPINB5, MDM4, IGF1, RRM2, BID, SERPINE1,
SHISA5, ZMAT3, COP1, CCNB2, GADD45B, TP53I3, CCNE1, PTEN, CCNG1, CDKN2A, CYCS, CDKN1A, TP53, TP73, CASP3, THBS1, EI24, CDK2, GADD45A, CHEK1, CCNB1, SESN2, PPM1D, RCHY1, GADD45G,
CCND2, TSC2, CDK6, CHEK2, GTSE1, PIDD1, ATR, CD82, DDB2, CDK4, FAS, CASP8, CCND3, ATM, RRM2B, PERP, BAX, CCNE2

Exact source: hsa04115
